Armillaria ostoyae: curated Gene Ontology annotations
Source: UniProt-GOA
Evidence codes: ISS sequence or structural similarity

membrane (cellular component, GO:0016020)
- luz (Luciferase): located in, ISS
